termination of G protein-coupled receptor signaling pathway
Candida tropicalis MYA-3404, Gene Ontology annotations

The signaling process in which G protein-coupled receptor signaling is brought to an end. For example, through the action of GTPase-activating proteins (GAPs) that act to accelerate hydrolysis of GTP to GDP on G-alpha proteins, thereby terminating the transduced signal.

Identifier: GO:0038032
Synonyms: termination of G-protein coupled receptor signaling pathway; termination of G-protein coupled receptor signalling pathway; termination of GPCR signaling pathway
Parent terms: is a termination of signal transduction; is a negative regulation of G protein-coupled receptor signaling pathway
Aspect: biological process
Evidence codes: IEA electronic annotation

Genes annotated directly: acts upstream of or within, IEA (5):
- RAX1 (Rax1p)
- CTRG_03429 (uncharacterized protein)
- CTRG_00849 (uncharacterized protein)
- RGS2 (GTPase-activating protein)
- SST2 (GTPase-activating protein)
